# 4-oxofenretinide

Organism: Homo sapiens
Source: Harmonizome dataset CTD Gene-Chemical Interactions
Set type: chemical
Association: gene-chemical associations by manual literature curation
Measurement: association by literature curation

Genes (7):
CDKN1A CDC25C TP53 CASP9 CDK1 CASP3 CCNA2

Link: http://ctdbase.org/detail.go?type=chem&acc=C494898
